neural arch
Danio rerio, Alliance of Genome Resources curated wild-type expression

A neural arch encloses the neural canal and typically meets its partner to form a neural spine. The neural arch can be a replacement ossification of the basidorsal cartilage or can form directly in membrane bone.

Identifier: ZFA:0001066
Synonyms: dorsal arcocentrum
Parent terms: is a endochondral bone; part of vertebra
Child terms with annotated genes: neural spine (5)
Aspect: zebrafish anatomy

Genes expressed here (4):
- bglap (bone gamma-carboxyglutamate protein): (Larval:Days 14-20, immunohistochemistry) PMID:16458082
- nkx3-2 (NK3 homeobox 2): (Larval:Days 14-20, RNA in situ) PMID:17948314
- mgp (matrix Gla protein): (Larval:Days 7-13, RNA in situ) PMID:16458082
- col2a1a (collagen, type II, alpha 1a): (Larval:Days 7-13, RNA in situ) PMID:17948314

Further genes annotated to more specific terms (2):
- col1a1a (collagen, type I, alpha 1a)
- sost (sclerostin)
